# ATP-dependent microtubule motor activity (GO:1990939)

Organism: Saccharomyces cerevisiae
Source: YeastEnrichr library GO Molecular Function 2018
Set type: genes annotated to a Gene Ontology molecular function

Genes (10):
- KIP2 (Kip2p)
- CIK1 (Cik1p)
- KIP3 (tubulin-dependent ATPase KIP3)
- DYN1 (dynein heavy chain)
- KAR3 (Kar3p)
- PAC11 (dynein intermediate chain)
- DYN2 (dynein light chain)
- CIN8 (kinesin motor protein CIN8)
- SMY1 (Smy1p)
- KIP1 (Kip1p)
